# short-rib thoracic dysplasia 10 with or without polydactyly

Organism: Homo sapiens
Source: GenCC gene-disease validity submissions

Genes (1):
- IFT172 (intraflagellar transport 172): moderate (autosomal recessive, Ambry Genetics); strong (autosomal recessive, Labcorp Genetics (formerly Invitae)) PMID:24140113 PMID:25168386; definitive (autosomal recessive, G2P) PMID:24140113 PMID:25168386

Identifier: MONDO:0014284
